Organism: Homo sapiens
Source: GenCC gene-disease validity submissions

Genes (1):
- TONSL (tonsoku like, DNA repair protein): definitive (autosomal recessive, Ambry Genetics); supportive (autosomal recessive, Orphanet) PMID:30773277 PMID:30773278; strong (autosomal recessive, PanelApp Australia) PMID:30773277 PMID:30773278; strong (autosomal recessive, G2P) PMID:30773277 PMID:30773278

Disease: spondyloepimetaphyseal dysplasia, sponastrime type
Identifier: MONDO:0010068
